sinoatrial node development
Homo sapiens, Harmonizome dataset GO Biological Process Annotations 2025

The process whose specific outcome is the progression of the sinoatrial (SA) node over time, from its formation to the mature structure. The SA node is part of the cardiac conduction system that controls the timing of heart muscle contraction. It relays electrical signals to the AV node. (Gene Ontology, GO_0003163)

Link: http://amigo.geneontology.org/amigo/term/GO:0003163
Set type: biological process
Association: gene-biological process associations from curated gene annotations
Measurement: association by literature curation

Genes (8):
BMP4, CACNA1G, GJB6, HCN4, MESP1, SHOX2, TBX18, TBX5
